Organism: Homo sapiens
Source: Gene Ontology annotations
Aspect: molecular function
Evidence codes: IDA direct assay

Genes annotated directly (2):
- MLLT3 (MLLT3 super elongation complex subunit): enables, IDA PMID:27105114; IDA PMID:27545619
- YEATS2 (YEATS domain containing 2): enables, IDA PMID:27103431

Further genes annotated to more specific terms (81):
- ABRAXAS1 (abraxas 1, BRCA1 A complex subunit)
- ABRAXAS2 (abraxas 2, BRISC complex subunit)
- AFG2B (AAA ATPase AFG2B)
- AGAP3 (ArfGAP with GTPase domain, ankyrin repeat and PH domain 3)
- AGL (amylo-alpha-1,6-glucosidase and 4-alpha-glucanotransferase)
- ANK2 (ankyrin 2)
- APLF (aprataxin and PNKP like factor)
- ASCC2 (activating signal cointegrator 1 complex subunit 2)
- ATRIP (ATR interacting protein)
- BABAM2 (BRISC and BRCA1 A complex member 2)
- BAG6 (BAG cochaperone 6)
- BRCC3 (BRCA1/BRCA2-containing complex subunit 3)
- BRD2 (bromodomain containing 2)
- CGAS (cyclic GMP-AMP synthase)
- CHD1L (chromodomain helicase DNA binding protein 1 like)
- DNAJB2 (DnaJ heat shock protein family (Hsp40) member B2)
- DZIP3 (DAZ interacting zinc finger protein 3)
- EP300 (EP300 lysine acetyltransferase)
- EPS15 (epidermal growth factor receptor pathway substrate 15)
- FAAP20 (FA core complex associated protein 20)
- HDAC6 (histone deacetylase 6)
- HTATSF1 (HIV-1 Tat specific factor 1)
- IKBKE (inhibitor of nuclear factor kappa B kinase subunit epsilon)
- IKBKG (inhibitor of nuclear factor kappa B kinase regulatory subunit gamma)
- L3MBTL3 (L3MBTL histone methyl-lysine binding protein 3)
- LYN (LYN proto-oncogene, Src family tyrosine kinase)
- MACROH2A1 (macroH2A.1 histone)
- MINDY1 (MINDY lysine 48 deubiquitinase 1)
- MINDY2 (MINDY lysine 48 deubiquitinase 2)
- NBN (nibrin)
- NPLOC4 (NPL4 homolog, ubiquitin recognition factor)
- OPTN (optineurin)
- OS9 (OS9 endoplasmic reticulum lectin)
- OTUD7B (OTU deubiquitinase 7B)
- PARP10 (poly(ADP-ribose) polymerase family member 10)
- PARP2 (poly(ADP-ribose) polymerase 2)
- PELI2 (pellino E3 ubiquitin protein ligase family member 2)
- PHF20L1 (PHD finger protein 20 like 1)
- PLCG2 (phospholipase C gamma 2)
- PRPF8 (pre-mRNA processing factor 8)
- PSMD4 (proteasome 26S subunit ubiquitin receptor, non-ATPase 4)
- PTPN6 (protein tyrosine phosphatase non-receptor type 6)
- RAD18 (RAD18 E3 ubiquitin protein ligase)
- RAD23A (RAD23 nucleotide excision repair protein A)
- RAD23B (RAD23 nucleotide excision repair protein B)
- RNF168 (ring finger protein 168)
- RNF169 (ring finger protein 169)
- RNF31 (ring finger protein 31)
- SGF29 (SAGA complex associated factor 29)
- SHARPIN (SHANK associated RH domain interactor)
- SOCS2 (suppressor of cytokine signaling 2)
- SOCS7 (suppressor of cytokine signaling 7)
- SPRTN (SprT-like N-terminal domain)
- SQSTM1 (sequestosome 1)
- SYT1 (synaptotagmin 1)
- TAB2 (TGF-beta activated kinase 1 (MAP3K7) binding protein 2)
- TAB3 (TGF-beta activated kinase 1 (MAP3K7) binding protein 3)
- TNIP2 (TNFAIP3 interacting protein 2)
- TNIP3 (TNFAIP3 interacting protein 3)
- TOM1 (target of myb1 membrane trafficking protein)
- TOPBP1 (DNA topoisomerase II binding protein 1)
- UBAC1 (UBA domain containing 1)
- UBL7 (ubiquitin like 7)
- UBQLN1 (ubiquilin 1)
- UBQLN2 (ubiquilin 2)
- UBQLN3 (ubiquilin 3)
- UBQLN4 (ubiquilin 4)
- UBQLNL (ubiquilin like)
- UBXN1 (UBX domain protein 1)
- UFD1 (ubiquitin recognition factor in ER associated degradation 1)
- UIMC1 (ubiquitin interaction motif containing 1)
- VAV1 (vav guanine nucleotide exchange factor 1)
- VCP (valosin containing protein)
- WDR81 (WD repeat domain 81)
- XRCC1 (X-ray repair cross complementing 1)
- YWHAG (tyrosine 3-monooxygenase/tryptophan 5-monooxygenase activation protein gamma)
- ZBTB1 (zinc finger and BTB domain containing 1)
- ZFAND2B (zinc finger AN1-type containing 2B)
- ZFAND6 (zinc finger AN1-type containing 6)
- ZRANB1 (zinc finger RANBP2-type containing 1)
- ZRANB3 (zinc finger RANBP2-type containing 3)

GO term: modification-dependent protein binding
Binding to a protein upon post-translation modification of the target protein.
Identifier: GO:0140030
Parent terms: is a protein binding
Child terms with annotated genes: polyubiquitin modification-dependent protein binding (56); phosphorylation-dependent protein binding (11); glycosylation-dependent protein binding (2); acetylation-dependent protein binding (2); methylation-dependent protein binding (3); ADP-D-ribose modification-dependent protein binding (7)
